Organism: Homo sapiens
Source: DisGeNET, all sources
Class: Mental or Behavioral Dysfunction

Score below 0.1, mostly text-mined (6):
- IL1B (interleukin 1 beta)
- NFE2L2 (NFE2 like bZIP transcription factor 2)
- NPPA (natriuretic peptide A)
- NPPB (natriuretic peptide B)
- TNF (tumor necrosis factor)
- ANKK1 (ankyrin repeat and kinase domain containing 1)

Disease: Methamphetamine intoxication
UMLS: C4511595
